Dna nucleases (DNASE)
Drosophila melanogaster, FlyBase gene groups

Identifier: FBgg0001462
Parent terms: subgroup of Nucleases (hydrolytic mechanism) (NASE)
Child terms with annotated genes: Dna endonucleases (EDNASE) (33); Dna exonucleases (XDNASE) (17)

Dna endonucleases (EDNASE) (33):
CG6839, Rrp1, CG8679, Sid, CG14062, Dcr-1, CG33346, CG14118, mus201, Ude, mre11, mus81, Dna2, Dcr-2, CG12917, Tengl3, CG3819, mei-9, CG7139, Gen, CG14120, tos, CG42391, CG6171, Tengl1,
RpLP0, Drep4, DNaseII, Tengl2, Fen1, Tengl4, slx1, EndoG

Dna exonucleases (XDNASE) (17):
- CG3165 (uncharacterized protein)
- CG3358 (uncharacterized protein)
- CG43345 (uncharacterized protein)
- Gen (XPG-like endonuclease)
- hdm (hold'em)
- mre11 (meiotic recombination 11)
- Pld3 (Phospholipase D family member 3)
- PolA1 (DNA polymerase alpha subunit 1)
- PolD1 (DNA polymerase delta subunit 1)
- PolE1 (DNA polymerase epsilon subunit 1)
- PolG1 (DNA polymerase gamma subunit 1)
- Rad9 (Rad9)
- Rrp1 (Recombination repair protein 1)
- Snm1 (Snm1)
- Snp (Snipper)
- tos (tosca)
- WRNexo (WRN exonuclease)
